Organism: Homo sapiens
Source: DisGeNET, all sources
Class: Disease or Syndrome

Score 0.1 to 0.3 (6):
- FAS (Fas cell surface death receptor)
- FASLG (Fas ligand)
- CASP10 (caspase 10)
- PRKCD (protein kinase C delta)
- TNFRSF4 (TNF receptor superfamily member 4)
- RASGRP1 (RAS guanyl releasing protein 1)

Disease: Coombs positive hemolytic anemia
UMLS: C0520736
